Organism: Homo sapiens
Source: DGIdb

Targets (16):
- IL10 (interleukin 10): NCI
- CYP2D6 (cytochrome P450 family 2 subfamily D member 6 (gene/pseudogene)): DTC
- MRPL36 (mitochondrial ribosomal protein L36): inhibitor; ChEMBL
- KCNH2 (potassium voltage-gated channel subfamily H member 2): PharmGKB
- ITGAM (integrin subunit alpha M): NCI
- RPSA (ribosomal protein SA): inhibitor; ChEMBL
- XDH (xanthine dehydrogenase): NCI
- CYP3A4 (cytochrome P450 family 3 subfamily A member 4): NCI
- NOS1 (nitric oxide synthase 1): NCI
- CYP2C19 (cytochrome P450 family 2 subfamily C member 19): DTC
- CYP1A2 (cytochrome P450 family 1 subfamily A member 2): DTC
- CYP3A5 (cytochrome P450 family 3 subfamily A member 5): PharmGKB
- CYP2C9 (cytochrome P450 family 2 subfamily C member 9): DTC
- F2RL1 (F2R like trypsin receptor 1): DTC
- ABCB1 (ATP binding cassette subfamily B member 1): NCI, PharmGKB
- CXCL8 (C-X-C motif chemokine ligand 8): NCI

Compound: CLARITHROMYCIN
